Phenotype: sporulation efficiency: increased
Species: Saccharomyces cerevisiae S288C
Database: Saccharomyces Genome Database phenotype annotations
Description: The percentage of diploid cells in a population that undergo meiosis and form spores under sporulation-inducing conditions.

Genes whose perturbation gives this phenotype (113):
- ADE1 (phosphoribosylaminoimidazolesuccinocarboxamide synthase): null, homozygous diploid, systematic mutation set PMID:12432101
- ALF1 (Alf1p): null, homozygous diploid, systematic mutation set PMID:12432101
- APL3 (Apl3p): null, homozygous diploid, systematic mutation set PMID:12432101
- APS2 (Aps2p): null, homozygous diploid, systematic mutation set PMID:12432101
- ARG3 (ornithine carbamoyltransferase): null, homozygous diploid, systematic mutation set PMID:12432101
- BAP2 (branched-chain amino acid permease BAP2): null, homozygous diploid, systematic mutation set PMID:12432101
- BCK2 (Bck2p): null, homozygous diploid, systematic mutation set PMID:12432101
- BEM2 (GTPase-activating protein BEM2): null, homozygous diploid, systematic mutation set PMID:12432101
- CLB2 (B-type cyclin CLB2): null, homozygous diploid, systematic mutation set PMID:12432101
- CLN1 (cyclin CLN1): null, homozygous diploid, systematic mutation set PMID:12432101
- CLN3 (cyclin CLN3): null, homozygous diploid, systematic mutation set PMID:12432101
- CPR7 (peptidylprolyl isomerase CPR7): null, homozygous diploid, systematic mutation set PMID:12432101
- CSR2 (Csr2p): null, classical genetics, 68% increase PMID:15632429
- CUE1 (Cue1p): null, homozygous diploid, systematic mutation set PMID:12432101
- CWH43 (Cwh43p): null, homozygous diploid, systematic mutation set PMID:12432101
- DCC1 (Dcc1p): null, homozygous diploid, systematic mutation set PMID:12432101
- DIG1 (Dig1p): null, homozygous diploid, systematic mutation set PMID:12432101
- ECM33 (Ecm33p): null, homozygous diploid, systematic mutation set PMID:12432101
- ELM1 (serine/threonine protein kinase ELM1): null, homozygous diploid, systematic mutation set PMID:12432101
- ELP4 (Elongator subunit ELP4): null, homozygous diploid, systematic mutation set PMID:12432101
- ELP6 (Elongator subunit ELP6): null, homozygous diploid, systematic mutation set PMID:12432101
- EST2 (telomerase reverse transcriptase): null, homozygous diploid, systematic mutation set PMID:12432101
- ETT1 (Ett1p): null, homozygous diploid, systematic mutation set PMID:12432101
- EUC1 (Euc1p): null, homozygous diploid, systematic mutation set PMID:12432101
- FIG2 (Fig2p): null, homozygous diploid, systematic mutation set PMID:12432101
- FOB1 (replication fork barrier binding protein FOB1): null, homozygous diploid, increased sporulation efficiency of aged cells PMID:19531355
- GAL80 (transcription regulator GAL80): null, homozygous diploid, systematic mutation set PMID:12432101
- GAS1 (1,3-beta-glucanosyltransferase GAS1): null, homozygous diploid, systematic mutation set PMID:12432101
- GDA1 (guanosine diphosphatase): null, homozygous diploid, systematic mutation set PMID:12432101
- GDS1 (Gds1p): null, homozygous diploid, systematic mutation set PMID:12432101
- GFD1 (Gfd1p): null, homozygous diploid, systematic mutation set PMID:12432101
- GPR1 (Gpr1p): null, homozygous diploid, systematic mutation set PMID:12432101
- GSM1 (Zn(II)2Cys6 transcription factor GSM1): null, homozygous diploid, systematic mutation set PMID:12432101
- HHF1 (histone H4): null, homozygous diploid, systematic mutation set PMID:12432101
- HHO1 (histone H1): null, heterozygous diploid, escalation of sporulation frequency relative to the wt diploid PMID:36078161
- HOC1 (alpha-1,6-mannosyltransferase): null, homozygous diploid, systematic mutation set PMID:12432101
- HOS2 (histone deacetylase HOS2): null, homozygous diploid, systematic mutation set PMID:12432101
- HSL1 (protein kinase HSL1): null, homozygous diploid, systematic mutation set PMID:12432101
- HTZ1 (histone H2AZ): null, homozygous diploid, systematic mutation set PMID:12432101
- IDP1 (isocitrate dehydrogenase (NADP(+)) IDP1): null, homozygous diploid, systematic mutation set PMID:12432101
- IME1 (transcription factor IME1): overexpression, homozygous diploid, sporulation efficiency of aged cells increased from 16.75% to 25.58% PMID:19531355
- IRC9 (Irc9p): null, homozygous diploid, systematic mutation set PMID:12432101
- KSP1 (putative serine/threonine protein kinase KSP1): null, homozygous diploid, systematic mutation set PMID:12432101
- KTR6 (putative mannosyltransferase): null, homozygous diploid, systematic mutation set PMID:12432101
- LDB19 (Ldb19p): null, homozygous diploid, systematic mutation set PMID:12432101
- LDB7 (Ldb7p): null, homozygous diploid, systematic mutation set PMID:12432101
- LEE1 (Lee1p): null, homozygous diploid, systematic mutation set PMID:12432101
- MCM3 (MCM DNA helicase complex subunit MCM3): null, heterozygous diploid, ~40% increase in sporulation efficiency PMID:37907194
- MCM4 (MCM DNA helicase complex subunit MCM4): null, heterozygous diploid, ~50% increase in sporulation efficiency PMID:37907194
- MCM5 (MCM DNA helicase complex subunit MCM5): null, heterozygous diploid, ~40% increase in sporulation efficiency PMID:37907194
- MCM7 (DNA replication licensing factor MCM7): null, heterozygous diploid, ~80% increase in sporulation efficiency PMID:37907194
- MID1 (Mid1p): null, homozygous diploid, systematic mutation set PMID:12432101
- MKT1 (Mkt1p): unspecified, homozygous diploid PMID:16273108
- MNL1 (alpha-1,2-mannosidase MNL1): null, homozygous diploid, systematic mutation set PMID:12432101
- NGR1 (Ngr1p): null, homozygous diploid, systematic mutation set PMID:12432101
- NOT3 (CCR4-NOT core subunit NOT3): null, homozygous diploid, systematic mutation set PMID:12432101
- OPI1 (transcriptional regulator OPI1): null, homozygous diploid, systematic mutation set PMID:12432101
- PAN3 (PAN-complex poly(A)-binding subunit PAN3): null, homozygous diploid, systematic mutation set PMID:12432101
- PEX32 (Pex32p): null, homozygous diploid, systematic mutation set PMID:12432101
- PHO23 (Pho23p): null, homozygous diploid, systematic mutation set PMID:12432101
- PMT2 (dolichyl-phosphate-mannose-protein mannosyltransferase PMT2): null, homozygous diploid, systematic mutation set PMID:12432101
- PPH21 (phosphoprotein phosphatase 2A catalytic subunit PPH21): null, homozygous diploid, systematic mutation set PMID:12432101
- PRM2 (pheromone-regulated protein PRM2): null, homozygous diploid, systematic mutation set PMID:12432101
- PSF2 (DNA replication protein PSF2): null, heterozygous diploid, ~80% increase in sporulation efficiency PMID:37907194
- RAD54 (DNA-dependent ATPase RAD54): null, homozygous diploid, systematic mutation set PMID:12432101
- RME1 (Rme1p): null, homozygous diploid, systematic mutation set PMID:12432101; unspecified, homozygous diploid PMID:16273108
- RPL20A (60S ribosomal protein eL20 RPL20A): null, homozygous diploid, systematic mutation set PMID:12432101
- RPS10A (40S ribosomal protein eS10 RPS10A): null, homozygous diploid, systematic mutation set PMID:12432101
- RSC1 (RSC subunit protein RSC1): null, homozygous diploid, systematic mutation set PMID:12432101
- RTR1 (RNA polymerase II subunit B1 CTD phosphatase RTR1): null, homozygous diploid, systematic mutation set PMID:12432101
- RTT109 (H3 histone acetyltransferase RTT109): null, homozygous diploid, systematic mutation set PMID:12432101
- RUD3 (Rud3p): null, homozygous diploid, systematic mutation set PMID:12432101
- RUP1 (Rup1p): null, homozygous diploid, systematic mutation set PMID:12432101
- SAP185 (Sap185p): null, homozygous diploid, systematic mutation set PMID:12432101
- SET2 (histone methyltransferase SET2): null, homozygous diploid, systematic mutation set PMID:12432101
- SET3 (histone-binding protein SET3): null, homozygous diploid, systematic mutation set PMID:12432101
- SET5 (S-adenosylmethionine-dependent methyltransferase): null, homozygous diploid, systematic mutation set PMID:12432101
- SHE4 (She4p): null, homozygous diploid, systematic mutation set PMID:12432101
- SIF2 (Sif2p): null, homozygous diploid, systematic mutation set PMID:12432101
- SIR1 (Sir1p): null, homozygous diploid, systematic mutation set PMID:12432101
- SLM4 (Slm4p): null, homozygous diploid, systematic mutation set PMID:12432101
- SND2 (Snd2p): null, homozygous diploid, systematic mutation set PMID:12432101
- SOD1 (superoxide dismutase SOD1): null, homozygous diploid, systematic mutation set PMID:12432101
- SOK2 (Sok2p): null, homozygous diploid, systematic mutation set PMID:12432101
- SPT21 (Spt21p): null, homozygous diploid, systematic mutation set PMID:12432101
- SSK1 (mitogen-activated protein kinase kinase kinase SSK1): null, homozygous diploid, systematic mutation set PMID:12432101
- STE50 (Ste50p): null, homozygous diploid, systematic mutation set PMID:12432101
- SUB1 (chromatin-binding transcription coactivator SUB1): null, homozygous diploid, systematic mutation set PMID:12432101; null, homozygous diploid, sporulation efficiency of the mutant is 5-fold increased over wild type after 72 hours on sporulatio PMID:26147804
- SWC3 (Swc3p): null, homozygous diploid, systematic mutation set PMID:12432101
- SWC5 (Swc5p): null, homozygous diploid, systematic mutation set PMID:12432101
- SWH1 (oxysterol-binding protein related protein SWH1): null, homozygous diploid, systematic mutation set PMID:12432101
- TAO3 (Tao3p): unspecified, homozygous diploid PMID:16273108
- TCO89 (Tco89p): null, homozygous diploid, systematic mutation set PMID:12432101
- TMA46 (translation machinery-associated protein TMA46): null, homozygous diploid, systematic mutation set PMID:12432101
- TOM6 (Tom6p): null, homozygous diploid, systematic mutation set PMID:12432101
- TRI1 (Tri1p): null, homozygous diploid, systematic mutation set PMID:12432101
- UBP2 (ubiquitin-specific protease UBP2): null, homozygous diploid, systematic mutation set PMID:12432101
- UBR2 (putative ubiquitin-protein ligase UBR2): null, homozygous diploid, systematic mutation set PMID:12432101
- UFD4 (putative ubiquitin-protein ligase UFD4): null, homozygous diploid, systematic mutation set PMID:12432101
- VAN1 (Van1p): null, homozygous diploid, systematic mutation set PMID:12432101
- VID22 (Vid22p): null, homozygous diploid, systematic mutation set PMID:12432101
- VTS1 (Vts1p): null, homozygous diploid, systematic mutation set PMID:12432101
- WAR1 (War1p): null, homozygous diploid, systematic mutation set PMID:12432101
- YAF9 (YEATS domain-containing protein YAF9): null, homozygous diploid, systematic mutation set PMID:12432101
- YBR134W: null, homozygous diploid, systematic mutation set PMID:12432101
- YGL140C (uncharacterized protein): null, homozygous diploid, systematic mutation set PMID:12432101
- YIL060W (uncharacterized protein): null, homozygous diploid, systematic mutation set PMID:12432101
- YJL169W: null, homozygous diploid, systematic mutation set PMID:12432101
- YLF2 (Ylf2p): null, homozygous diploid, systematic mutation set PMID:12432101
- YLL053C (uncharacterized protein): null, homozygous diploid, systematic mutation set PMID:12432101
- YML012C-A: null, homozygous diploid, systematic mutation set PMID:12432101
- YOR238W (uncharacterized protein): null, homozygous diploid, systematic mutation set PMID:12432101
- YPL247C (uncharacterized protein): null, homozygous diploid, systematic mutation set PMID:12432101
